Organism: Homo sapiens
Source: Gene Ontology annotations
Aspect: molecular function
Further genes annotated only to more specific terms: 480
Evidence codes: EXP inferred from experiment; IBA biological aspect of ancestor; IDA direct assay; IEA electronic annotation; IMP mutant phenotype; IPI physical interaction; ISS sequence or structural similarity; NAS non-traceable author statement; TAS traceable author statement

Genes annotated directly (85):
- ADARB2 (adenosine deaminase RNA specific B2 (inactive)): enables, IDA PMID:31552420; IEA
- ESRP2 (epithelial splicing regulatory protein 2): enables, IDA PMID:19285943; IBA; IEA
- NSRP1 (nuclear speckle splicing regulatory protein 1): enables, IDA PMID:21296756
- RBM25 (RNA binding motif protein 25): enables, IDA PMID:18663000; IBA
- CALR (calreticulin): enables, IDA PMID:14726956; IEA
- EIF4A3 (eukaryotic translation initiation factor 4A3): enables, IDA PMID:22961380; IBA
- IGF2BP1: enables, IDA PMID:17101699; IDA PMID:17289661
- DHFR (dihydrofolate reductase): enables, IDA PMID:21876184
- NOVA1 (NOVA alternative splicing regulator 1): enables, ISS; IBA; IEA
- LUC7L3 (LUC7 like 3 pre-mRNA splicing factor): enables, IMP PMID:10631324; IEA; IBA
- SRSF1 (serine and arginine rich splicing factor 1): enables, IDA PMID:21984414; IBA; IEA
- SF3B6 (splicing factor 3b subunit 6): enables, IDA PMID:16432215
- RPL7 (ribosomal protein L7): enables, IDA PMID:8441630
- RBM8A (RNA binding motif protein 8A): enables, NAS PMID:11030346; IEA; IBA
- NUP98 (nucleoporin 98 and 96 precursor): enables, IMP PMID:28221134
- N4BP1 (NEDD4 binding protein 1): enables, IDA PMID:31133753; IBA
- RBM4 (RNA binding motif protein 4): enables, IDA PMID:21518792; IBA
- PPP1R21 (protein phosphatase 1 regulatory subunit 21): enables, IDA PMID:37267906
- PPHLN1 (periphilin 1): enables, IDA (part of HUSH complex; part of transposable element silencing by heterochromatin formation) PMID:39658355
- ESRP1 (epithelial splicing regulatory protein 1): enables, IDA PMID:19285943; IBA; IEA
- RBM15 (RNA binding motif protein 15): enables, IDA PMID:26575292; IBA
- PARK7 (Parkinsonism associated deglycase): enables, IDA PMID:18626009
- FYTTD1 (forty-two-three domain containing 1): enables, IDA PMID:19836239; IEA
- NUDT16 (nudix hydrolase 16): enables, IDA PMID:21337011
- RBMY1A1 (RNA binding motif protein Y-linked family 1 member A1): enables, IDA PMID:12165565; IBA
- ADARB1 (adenosine deaminase RNA specific B1): enables, TAS PMID:9149227; IEA
- CAPRIN1 (cell cycle associated protein 1): enables, IDA (directly positively regulates signaling adaptor activity) PMID:17210633; IDA (part of negative regulation of translation; directly positively regulates molecular condensate scaffold activity) PMID:34074792
- ZC3H12A (zinc finger CCCH-type containing 12A): enables, IDA PMID:19909337; IBA
- SLBP: enables, IDA PMID:16912046; IEA; IBA
- LIN28A (lin-28 RNA binding posttranscriptional regulator A): enables, IDA PMID:21247876; IBA; IEA
- RBM5 (RNA binding motif protein 5): enables, IDA PMID:18840686
- SRRM4 (serine/arginine repetitive matrix 4): enables, ISS; IBA; IEA
- RPL35 (ribosomal protein L35): enables, TAS PMID:2891103; IBA
- METTL3 (methyltransferase 3, N6-adenosine-methyltransferase complex catalytic subunit): enables, IDA PMID:27281194; IDA PMID:27373337; IDA PMID:30559377
- DDX3X (DEAD-box helicase 3 X-linked): enables, IDA PMID:29062139; IBA
- UPF3A: enables, IDA PMID:11163187
- RBPMS2: enables, IDA PMID:25064856; IBA
- DXO (decapping exoribonuclease): enables, ISS
- CELF1 (CUGBP Elav-like family member 1): enables, IDA PMID:14726956
- CSDE1 (cold shock domain containing E1): enables, TAS (part of positive regulation of translation; has input VIM; has input RAC1) PMID:36354136
- METTL14 (methyltransferase 14, N6-adenosine-methyltransferase non-catalytic subunit): enables, IDA PMID:27281194; IDA PMID:27373337; IDA PMID:27627798; IDA (has input MYB; part of mRNA stabilization; has input MYC; part of mRNA stabilization) PMID:29290617; 1 more
- ELAVL1 (ELAV like RNA binding protein 1): enables, TAS PMID:10660597; IEA
- PEG10 (paternally expressed 10): enables, ISS; IBA
- LRPPRC (leucine rich pentatricopeptide repeat containing): enables, IDA PMID:22661577
- NCBP2 (nuclear cap binding protein subunit 2): enables, IDA PMID:26382858
- ARC (activity regulated cytoskeleton associated protein): enables, IDA (has input ENSEMBL:ENST00000356613) PMID:33175445; IEA; ISS
- SLPI (secretory leukocyte peptidase inhibitor): enables, IDA PMID:2467900
- RPS5 (ribosomal protein S5): enables, IDA PMID:18464793; IBA
- RPS3 (ribosomal protein S3): enables, IDA PMID:18464793
- ZFP36 (ZFP36 zinc finger CCCH-type): enables, IDA PMID:11782475; IDA PMID:15687258; IEA
- PPIE (peptidylprolyl isomerase E): enables, IDA PMID:18258190
- RBMX (RNA binding motif protein X-linked): enables, IDA PMID:12165565; IDA PMID:12761049; IBA
- PRRC2B (proline rich coiled-coil 2B): enables, IDA PMID:37125639; IDA PMID:41385325
- NCBP3 (nuclear cap binding subunit 3): enables, IDA PMID:26382858; IEA; IBA
- EIF4A1 (eukaryotic translation initiation factor 4A1): enables, TAS PMID:3215517
- ZFP36L1 (ZFP36 like 1 zinc finger CCCH-type): enables, IDA PMID:15467755; IEA
- TDRD7 (tudor domain containing 7): enables, IDA PMID:21436445
- HNRNPLL (heterogeneous nuclear ribonucleoprotein L like): enables, IDA PMID:18669861; IBA
- NOVA2 (NOVA alternative splicing regulator 2): enables, ISS; IBA; IEA
- RPS26 (ribosomal protein S26): enables, IDA PMID:15716004; IBA
- SLIRP (SRA stem-loop interacting RNA binding protein): enables, IDA PMID:22661577
- RPS2 (ribosomal protein S2): enables, IDA PMID:18464793
- RBM38 (RNA binding motif protein 38): enables, IDA PMID:17050675; IEA
- DHX9 (DExH-box helicase 9): enables, IDA PMID:10198287; IMP PMID:28221134
- UPF3B: enables, IDA PMID:11163187; IDA PMID:11546873; IBA
- DHX33 (DEAH-box helicase 33): enables, IDA PMID:26100019
- CLUH: enables, IDA PMID:25349259; IBA
- NELFE (negative elongation factor complex member E): enables, IDA (part of transcription pausing by RNA polymerase II; occurs in nucleus; directly positively regulates chromatin binding) PMID:27256882
- DHFR2 (dihydrofolate reductase 2): enables, IDA PMID:21876184
- XPO5 (exportin 5): enables, IDA (has input DICER1) PMID:21297638
- NUDT21 (nudix hydrolase 21): enables, IDA PMID:21295486; IEA
- FMR1 (fragile X messenger ribonucleoprotein 1): enables, IDA PMID:11157796; IDA PMID:18936162; IDA PMID:25561520; IDA (part of negative regulation of translation; directly positively regulates molecular condensate scaffold activity) PMID:30765518; 3 more
- C1QBP (complement C1q binding protein): enables, ISS
- TPR (translocated promoter region, nuclear basket protein): enables, IDA PMID:17897941
- HNRNPAB (heterogeneous nuclear ribonucleoprotein A/B): enables, TAS PMID:8999813
- EIF4G1 (eukaryotic translation initiation factor 4 gamma 1): enables, IDA PMID:24092755; IBA
- TRA2B (transformer 2 beta homolog): enables, IDA PMID:12165565; IDA PMID:12761049; IBA
- RPS13 (ribosomal protein S13): enables, IDA PMID:17881366
- SSB (small RNA binding exonuclease protection factor La): enables, TAS PMID:9154801; IBA
- RIDA (reactive intermediate imine deaminase A): enables, IDA PMID:30930054
- PCBP1 (poly(rC) binding protein 1): enables, IDA (has input FOLR1) PMID:14722620; IBA
- CPSF6 (cleavage and polyadenylation specific factor 6): enables, IDA PMID:21295486; IBA
- GRSF1 (G-rich RNA sequence binding factor 1): enables, IDA PMID:8036161
- PABPC1 (poly(A) binding protein cytoplasmic 1): enables, EXP (has input RNAcentral:URS000080E35F_32630) PMID:23041282
- QKI (QKI, KH domain containing RNA binding): enables, IDA PMID:25768908; IDA (has input MAVS; part of negative regulation of translation) PMID:31829086; IDA (has input FN1; part of regulation of mRNA splicing, via spliceosome) PMID:34428287; ISS; 2 more

Genes annotated directly: enables, IBA (134):
- A1CF (APOBEC1 complementation factor)
- ACTR8 (actin related protein 8)
- ALYREF (Aly/REF export factor)
- ATXN2 (ataxin 2)
- ATXN2L (ataxin 2 like)
- CELF3 (CUGBP Elav-like family member 3)
- CELF4 (CUGBP Elav-like family member 4)
- CELF5 (CUGBP Elav-like family member 5)
- CELF6 (CUGBP Elav-like family member 6)
- CIRBP (cold inducible RNA binding protein)
- CNBP (CCHC-type zinc finger nucleic acid binding protein)
- CPSF7 (cleavage and polyadenylation specific factor 7)
- CSTF2 (cleavage stimulation factor subunit 2)
- CSTF2T (cleavage stimulation factor subunit 2 tau variant)
- CSTF3 (cleavage stimulation factor subunit 3)
- DCP1A
- DCP1B
- DDX17 (DEAD-box helicase 17)
- DDX19A (DEAD-box helicase 19A)
- DDX19B (DEAD-box helicase 19B)
- DDX20 (DEAD-box helicase 20)
- DDX21 (DExD-box helicase 21)
- DDX23 (DEAD-box helicase 23)
- DDX25 (DEAD-box helicase 25)
- DDX39A (DExD-box helicase 39A)
- DDX39B (DExD-box helicase 39B)
- DDX3Y (DEAD-box helicase 3 Y-linked)
- DDX4 (DEAD-box helicase 4)
- DDX41 (DEAD-box helicase 41)
- DDX43 (DEAD-box helicase 43)
- DDX5 (DEAD-box helicase 5)
- DDX50 (DExD-box helicase 50)
- DDX53 (DEAD-box helicase 53)
- DDX59 (DEAD-box helicase 59)
- DDX6 (DEAD-box helicase 6)
- DND1 (DND microRNA-mediated repression inhibitor 1)
- EIF2S2 (eukaryotic translation initiation factor 2 subunit beta)
- EIF4G2 (eukaryotic translation initiation factor 4 gamma 2)
- EIF4G3 (eukaryotic translation initiation factor 4 gamma 3)
- G3BP2 (G3BP stress granule assembly factor 2)
- HDLBP (high density lipoprotein binding protein)
- HNRNPA0 (heterogeneous nuclear ribonucleoprotein A0)
- HNRNPK (heterogeneous nuclear ribonucleoprotein K)
- HNRNPL (heterogeneous nuclear ribonucleoprotein L)
- HNRNPR (heterogeneous nuclear ribonucleoprotein R)
- KHDRBS1 (KH RNA binding domain containing, signal transduction associated 1)
- KHDRBS2 (KH RNA binding domain containing, signal transduction associated 2)
- KHDRBS3 (KH RNA binding domain containing, signal transduction associated 3)
- KHNYN (KH and NYN domain containing)
- LARP6 (La ribonucleoprotein 6, translational regulator)
- LIN28B (lin-28 RNA binding posttranscriptional regulator B)
- LSM1
- LSM14A
- LSM14B (LSM family member 14B)
- LSM8 (LSM8 homolog, U6 small nuclear RNA associated)
- MRPL1 (mitochondrial ribosomal protein L1)
- MRPL12 (mitochondrial ribosomal protein L12)
- MRPL13 (mitochondrial ribosomal protein L13)
- MRPS7 (mitochondrial ribosomal protein S7)
- MSI1 (musashi RNA binding protein 1)
- MSI2 (musashi RNA binding protein 2)
- NANOS1 (nanos C2HC-type zinc finger 1)
- NANOS3 (nanos C2HC-type zinc finger 3)
- NCBP1 (nuclear cap binding protein subunit 1)
- NYNRIN (NYN domain and retroviral integrase containing)
- PCBP2 (poly(rC) binding protein 2)
- PCBP3 (poly(rC) binding protein 3)
- PCBP4 (poly(rC) binding protein 4)
- POLDIP3 (DNA polymerase delta interacting protein 3)
- PTBP1 (polypyrimidine tract binding protein 1)
- PTBP3 (polypyrimidine tract binding protein 3)
- PUM3 (pumilio RNA binding family member 3)
- RBFOX1 (RNA binding fox-1 homolog 1)
- RBFOX2 (RNA binding fox-1 homolog 2)
- RBFOX3 (RNA binding fox-1 homolog 3)
- RBM15B (RNA binding motif protein 15B)
- RBM20 (RNA binding motif protein 20)
- RBM3 (RNA binding motif protein 3)
- RBM46 (RNA binding motif protein 46)
- RBM47 (RNA binding motif protein 47)
- RBM4B (RNA binding motif protein 4B)
- RBMXL1 (RBMX like 1)
- RBMXL2 (RBMX like 2)
- RBMXL3 (RBMX like 3)
- RBMY1B (RNA binding motif protein Y-linked family 1 member B)
- RBMY1C (RNA binding motif protein Y-linked family 1 member C)
- RBMY1D (RNA binding motif protein Y-linked family 1 member D)
- RBMY1E (RNA binding motif protein Y-linked family 1 member E)
- RBMY1F (RNA binding motif protein Y-linked family 1 member F)
- RBPMS
- RPL24 (ribosomal protein L24)
- RPS26P11 (ribosomal protein S26 pseudogene 11)
- SAMD4A (sterile alpha motif domain containing 4A)
- SAMD4B (sterile alpha motif domain containing 4B)
- SCAF8 (SR-related CTD associated factor 8)
- SF1 (splicing factor 1)
- SNRNP35 (small nuclear ribonucleoprotein U11/U12 subunit 35)
- SNRNP70 (small nuclear ribonucleoprotein U1 subunit 70)
- SPEN (spen family transcriptional repressor)
- SRBD1 (S1 RNA binding domain 1)
- SRRM2 (serine/arginine repetitive matrix 2)
- SRRM3 (serine/arginine repetitive matrix 3)
- SRSF10 (serine and arginine rich splicing factor 10)
- SRSF12 (serine and arginine rich splicing factor 12)
- SRSF2 (serine and arginine rich splicing factor 2)
- SRSF3 (serine and arginine rich splicing factor 3)
- SRSF4 (serine and arginine rich splicing factor 4)
- SRSF5 (serine and arginine rich splicing factor 5)
- SRSF6 (serine and arginine rich splicing factor 6)
- SRSF7 (serine and arginine rich splicing factor 7)
- SRSF8 (serine and arginine rich splicing factor 8)
- SRSF9 (serine and arginine rich splicing factor 9)
- STAU1 (staufen double-stranded RNA binding protein 1)
- STAU2 (staufen double-stranded RNA binding protein 2)
- SUPT5H (SPT5 homolog, DSIF elongation factor subunit)
- TEX13A (testis expressed 13A)
- TEX13B (testis expressed 13B)
- TEX13C (TEX13 family member C)
- TEX13D (TEX13 family member D)
- TRA2A (transformer 2 alpha homolog)
- UTP20 (UTP20 small subunit processome component)
- YTHDC1 (YTH N6-methyladenosine RNA binding protein C1)
- YTHDF1 (YTH N6-methyladenosine RNA binding protein F1)
- YTHDF2 (YTH N6-methyladenosine RNA binding protein F2)
- YTHDF3 (YTH N6-methyladenosine RNA binding protein F3)
- ZC3H11A (zinc finger CCCH-type containing 11A)
- ZC3H11B (zinc finger CCCH-type containing 11B)
- ZC3H11C (zinc finger CCCH-type containing 11C)
- ZC3H11D (zinc finger CCCH-type containing 11D)
- ZC3H12B (zinc finger CCCH-type containing 12B)
- ZC3H12C (zinc finger CCCH-type containing 12C)
- ZC3H12D (zinc finger CCCH-type containing 12D)
- ZCCHC13 (zinc finger CCHC-type containing 13)
- ZNF638 (zinc finger protein 638)

Genes annotated directly: enables, IBA; IEA (10):
- DPPA5 (developmental pluripotency associated 5)
- EIF4ENIF1 (eukaryotic translation initiation factor 4E nuclear import factor 1)
- G3BP1 (G3BP stress granule assembly factor 1)
- NANOS2 (nanos C2HC-type zinc finger 2)
- PTBP2 (polypyrimidine tract binding protein 2)
- RBM14 (RNA binding motif protein 14)
- RC3H1 (ring finger and CCCH-type domains 1)
- RC3H2 (ring finger and CCCH-type domains 2)
- RPL13A (ribosomal protein L13a)
- THOC2 (THO complex subunit 2)

Genes annotated directly: enables, IEA (26):
AGO2, CASC3, COPA, ELAVL4, FXR1, FXR2, GPATCH8, HNRNPD, HSP90AA1, JRK, KHSRP, MBD2, MECP2, NPPA-AS1, NXF1, PAIP2, PIWIL2, SNRPC, STRAP, SUGP1, TACO1, TSN, YBX1, ZAR1, ZAR1L,
ZFP36L2

Genes annotated directly: enables, IEA; IBA (6):
EDC3, LUC7L, LUC7L2, PCF11, RBM42, SF3B1

Genes annotated directly: enables, ISS; IEA (4):
NOCT PIWIL1 PKM PURB

Complexes and other annotated entities (26):
- 4EHP-GIGYF1 co-translational mRNA decay complex, DDX6 variant: enables, NAS PMID:33053355
- 4EHP-GIGYF1 co-translational mRNA decay complex, ZNF598 variant: enables, NAS PMID:33053355
- 4EHP-GIGYF2 co-translational mRNA decay complex, DDX6 variant: enables, NAS PMID:33053355
- 4EHP-GIGYF2 co-translational mRNA decay complex, ZNF598 variant: enables, NAS PMID:33053355
- Alternative nuclear cap-binding complex: enables, IPI PMID:26382858
- Cleavage stimulation factor complex, CSTF2 variant: enables, IDA PMID:29186539
- Exon junction subcomplex MAGOH-Y14: enables, NAS PMID:23115303
- Exon junction subcomplex MAGOHB-Y14: enables, NAS PMID:23115303
- FERRY RAB5 effector complex: enables, IDA PMID:37267906
- FMR1 RNA-binding homodimer: enables, IDA PMID:18936162
- HSALNT0290289: enables, IEA
- HSALNT0290294: enables, IEA
- HSALNT0290295: enables, IEA
- HSALNT0290297: enables, IEA
- Lyric-SND1 RNA regulator complex: enables, IDA PMID:40775338
- Methyltransferase complex, METTL3-METTL14: enables, NAS PMID:24316715
- Nuclear cap-binding complex: enables, IPI PMID:8069914
- NXF1-NXT1 mRNA nuclear export factor complex: enables, IDA PMID:11583626
- sRNA (ENSG00000275915.1): enables, IEA
- sRNA (ENSG00000276470.1): enables, IEA
- sRNA (ENSG00000278852.1): enables, IEA
- TREX transcription-export complex, DX39A variant: enables, NAS PMID:33191911
- TREX transcription-export complex, DX39B variant: enables, NAS PMID:33191911
- UPF core mRNA surveillance complex, UPF3A variant: enables, NAS PMID:31131562
- UPF core mRNA surveillance complex, UPF3B variant: enables, NAS PMID:31131562
- WMM N6-adenosine-methyltransferase complex: enables, NAS PMID:29507755

GO term: mRNA binding
Binding to messenger RNA (mRNA), an intermediate molecule between DNA and protein. mRNA includes UTR and coding sequences, but does not contain introns.
Identifier: GO:0003729
Parent terms: is a RNA binding
Child terms with annotated genes: mRNA 3'-UTR binding (265); iron-responsive element binding (2); triplet codon-amino acid adaptor activity (79); selenocysteine insertion sequence binding (4); mRNA 5'-UTR binding (27); mRNA cap binding (4); mRNA CDS binding (7); sequence-specific mRNA binding (310)
